negative regulation of actin cytoskeleton reorganization (GO:2000250)
Homo sapiens, miEAA, GO Annotations indirect mature

microRNAs (34):
- hsa-miR-548ae-3p
- hsa-miR-4799-5p
- hsa-miR-324-3p
- hsa-miR-379-3p
- hsa-miR-5582-3p
- hsa-miR-4801
- hsa-miR-155-5p
- hsa-miR-34c-5p
- hsa-miR-548d-3p
- hsa-miR-4731-3p
- hsa-miR-548bb-3p
- hsa-miR-212-5p
- hsa-miR-548j-3p
- hsa-miR-548aj-3p
- hsa-miR-548h-3p
- hsa-miR-5700
- hsa-miR-548ah-3p
- hsa-miR-103a-3p
- hsa-miR-17-5p
- hsa-miR-411-3p
- hsa-miR-802
- hsa-miR-548aq-3p
- hsa-miR-105-5p
- hsa-let-7b-5p
- hsa-miR-383-3p
- hsa-miR-212-3p
- hsa-miR-548x-3p
- hsa-miR-107
- hsa-miR-615-3p
- hsa-miR-194-5p
- hsa-miR-548z
- hsa-miR-548am-3p
- hsa-miR-548ac
- hsa-miR-548c-3p
